cytokinetic process
Gallus gallus, Gene Ontology annotations

A cellular process that is involved in cytokinesis (the division of the cytoplasm of a cell and its separation into two daughter cells).

Identifier: GO:0032506
Parent terms: is a cell cycle process; part of cytokinesis
Child terms with annotated genes: assembly of actomyosin apparatus involved in cytokinesis (5); cleavage furrow formation (6); cleavage furrow ingression (2); contractile ring contraction (1); mitotic cytokinetic process (20)
Aspect: biological process
Evidence codes: IBA biological aspect of ancestor; IEA electronic annotation; ISS sequence or structural similarity

Genes annotated directly (3):
- ANXA11 (annexin A11): involved in, IBA; IEA
- MYH9 (myosin, heavy chain 9, non-muscle): involved in, IEA; ISS PMID:1912569
- SPAST (spastin): involved in, IEA

Further genes annotated to more specific terms (30):
RTKN, IQGAP2, VPS4B, ALKBH4, LUZP1, IQGAP3, RACGAP1, CHMP7, CHMP5, SPIRE1L, CHMP3, SPIRE1, CHMP2A, ANLN, MTMR3, PLK1, CEP55, CHMP4C, ZFYVE19, ARF1, MTMR4, KLHDC8B, IST1, SNX18, CHMP1B,
SPIRE2, SPG20, VPS4A, SNX33, CHMP2B
